Disease: primary ciliary dyskinesia 52
Species: Xenopus tropicalis
Database: Alliance of Genome Resources disease annotations
Description: A primary ciliary dyskinesia characterized by laterality defects and mild respiratory symptoms due to subtle ciliary beating defects that has material basis in homozygous or compound heterozygous mutation in the DAW1 gene on chromosome 2q36.
Identifier: DOID:0070765
Synonyms: CILD52; DAW1-related disorder; primary ciliary dyskinesia 52, with or without situs invertus
Parent terms: is a autosomal recessive disease; is a primary ciliary dyskinesia
Evidence codes: IEA electronic annotation

Associated genes (1):
- daw1 (dynein assembly factor with WDR repeat domains 1): implicated via orthology, IEA based on DAW1 (Hsa)
